Compound: NANDROLONE DECANOATE
Species: Homo sapiens
Database: Probes & Drugs

Targets (15):
- AR (androgen receptor): agonist; drug target
- DRD1 (dopamine receptor D1): modulator
- DRD2 (dopamine receptor D2): modulator
- DRD3 (dopamine receptor D3): modulator
- DRD4 (dopamine receptor D4): modulator
- DRD5 (dopamine receptor D5): modulator
- FOS (Fos proto-oncogene, AP-1 transcription factor subunit): inducer
- FTL (ferritin light chain): biochemical pActivity 4.8
- HTR1B (5-hydroxytryptamine receptor 1B): modulator
- HTR2A (5-hydroxytryptamine receptor 2A): modulator
- HTR2B (5-hydroxytryptamine receptor 2B): modulator
- HTR2C (5-hydroxytryptamine receptor 2C): modulator
- IGF1R (insulin like growth factor 1 receptor): inducer
- LMNA (lamin A/C): biochemical pActivity 4.9
- MAPT (microtubule associated protein tau): biochemical pActivity 5.15
